microRNA set: PRELID3B
Species: Homo sapiens
Database: miEAA, miRTarBase mature

microRNAs (13):
- hsa-miR-1185-5p
- hsa-miR-651-3p
- hsa-miR-16-5p
- hsa-miR-548t-3p
- hsa-miR-548ay-3p
- hsa-miR-186-3p
- hsa-miR-548as-3p
- hsa-miR-4733-5p
- hsa-miR-100-5p
- hsa-miR-548aa
- hsa-miR-487b-3p
- hsa-miR-548ap-3p
- hsa-miR-548at-3p
